ZNF385C (zinc finger protein 385C)
Homo sapiens, ChEA3, Enrichr query co-occurrence library

Content: the 300 genes that most often appear with the factor in gene lists submitted for enrichment analysis

Co-occurring genes (299):
HOOK2, PLPPR3, FZD9, EGR1, TINAGL1, PTP4A3, CACNA1A, DDIT4, PPP1R1B, NPPC, ITM2C, SEMA6B, NCOA3, HOOK1, NGFR, LGALS12, TJP3, AURKB, PMEL, ADGRB1, PXDN, PPFIA4, CDH19, SRCIN1, GDF15,
LMTK3, CDH23, COL9A2, WNT10B, CPAMD8, ABCA1, PRKCG, LHFPL3, ABTB3, ATP2A3, PGF, PCDH1, RASD2, C1QTNF1, LRIG1, EFHD1, BMF, FGFR1, OLFM2, NDRG1, CREB3L1, RYR1, COL1A1, RAP1GAP, DHRS3,
FOS, ATP1A2, BHLHE40, MLF2, MMP25, CELSR1, NEURL1, SBK1, CACNA2D2, DPYSL2, FOXM1, CARMIL3, IFI6, HHAT, CHD6, PTPRU, CXCL10, PLEKHB1, LINGO1, SDK2, RND2, NELL2, RTN4RL2, SPON2, C3,
CXCR4, AIF1L, TTYH1, GRB7, LGALS3BP, SMIM24, SLC2A1, NRXN2, PTGES, PTGS1, CRABP2, MYH7B, JUP, PRUNE2, PACSIN1, GADD45B, DNMT3B, COL2A1, MYRF, SERPINE1, NRARP, MYCL, PCDHGA5, ITGA2B, DLL1,
SGK3, CDK18, ESPN, MEGF6, SLC30A3, CPLX1, NAPSA, TPPP3, NOL3, ABCG1, CXCL8, SERPINB8, INHBB, CHEK2, GAL3ST1, KANK4, SHANK2, SMPD3, TSPAN7, DHX58, EGR3, MX1, SYT2, SHF, MELTF,
TENT5B, FGFR3, ICAM1, ANKRD24, H1-0, SOX8, IFIT1, FBN3, AHNAK2, PRKCB, ABTB2, TNNT1, BRSK2, EGR2, OSER1, TNFAIP2, KCNK5, TUBB4A, NOTUM, CDKN1A, EFNA2, LOXL2, SLC2A3, FCHO1, HSD11B2,
CAVIN1, RORA, ZNF703, TMEM74B, CACNA1B, CYP21A2, EBF4, CHAC1, FREM2, DYSF, FBLN2, BCAT2, ATP1A3, B4GALNT4, CERS4, CELF5, TLE2, WNK4, RAB37, EPHB3, MDFI, PLEKHA7, COL27A1, NKAIN1, DPP6,
KCNH4, SH2D3C, EEF1A2, NKD2, B4GALNT3, RHOU, DUSP6, YBX2, EVPL, NOTCH3, ARHGAP42, ELF3, NFATC4, SOCS3, CPXM1, SYTL1, RAP1GAP2, C1QL1, DEPP1, CPNE5, DDR2, KIF21B, PRKCSH, LPAR1, VGF,
NPTX2, RASGEF1A, CEBPA, DCHS1, RAB11FIP4, PLEKHH1, GNG4, GMPR, PPL, EPHA2, IGFBP4, SERINC2, IGFBP2, ATF3, LMX1B, CSF1, REXO2, PKN1, IGF2, SORL1, SLC38A3, PALM, TNS3, WNK2, DLGAP1,
CD74, RCOR2, IL32, PDPK1, CHST8, PLEKHA6, PREX1, PIGU, RET, RGMA, UNC13A, AMOT, FADS1, NRCAM, OGDHL, SMIM29, DUSP5, PALM3, ADAM11, MRTFA, SMPDL3B, ALPL, CROCC, BAIAP2L1, RTN4RL1,
CACNA1G, FOXJ1, ZIC2, ABAT, TNXB, FGFR4, FLNC, COL9A3, SNAI1, TXNIP, CNTN1, JUN, CDH15, ADGRG1, BST2, JAK3, MEGF11, XK, ITGB4, KCTD11, BIK, IER3, ARK2C, PLEKHG4B, PLAAT4,
P2RX7, FA2H, LAMA5, CCDC88B, N4BP3, B3GNT7, RIMS4, NR4A2, BCAS1, ID3, GRID2IP, HYAL1, SLITRK2, EGFR, EFNB3, PHF21B, KRT8, ABCB1, SEMA6A, PIEZO2, SYT7, METAP2, C2CD4C, CBFA2T3
